ICD10:H185
Homo sapiens, DISEASES (Jensen lab), knowledge channel; confidence from 1 to 5

Genes annotated directly (4):
- APOE (apolipoprotein E): confidence 4, AmyCo
- CLU (clusterin): confidence 4, AmyCo
- LTF (lactotransferrin): confidence 4, AmyCo
- TGFBI (transforming growth factor beta induced): confidence 4, AmyCo | confidence 5, MedlinePlus

Genes annotated directly: confidence 5, MedlinePlus (11):
- KANK4 (KN motif and ankyrin repeat domains 4)
- DCN (decorin)
- KRT12 (keratin 12)
- ZEB1 (zinc finger E-box binding homeobox 1)
- AGBL1 (AGBL carboxypeptidase 1)
- SLC4A11 (solute carrier family 4 member 11)
- ATP1B1 (ATPase Na+/K+ transporting subunit beta 1)
- KRT3 (keratin 3)
- TCF4 (transcription factor 4)
- LAMC1 (laminin subunit gamma 1)
- COL8A2 (collagen type VIII alpha 2 chain)
